abnormal ophthalmic nerve morphology
Mus musculus, Mouse Genome Informatics, Mammalian Phenotype annotations of single-gene genotypes

any structural anomaly of the sensory nerve subdivision of the trigeminal nerve that transmits sensory information from the orbit and its contents, the nasal cavity and the skin of the nose and forehead

Identifier: MP:0009798
Synonyms: abnormal CN V1; abnormal V1 nerve morphology
Parent terms: is a abnormal trigeminal nerve morphology

Genes whose perturbation gives this phenotype (4):
- Cyp26a1 (cytochrome P450, family 26, subfamily a, polypeptide 1): Cyp26a1<tm1.1Ptk>/Cyp26a1<tm1.1Ptk> PMID:11157778
- Sema3a (sema domain, immunoglobulin domain (Ig), short basic domain, secreted, (semaphorin) 3A): Sema3a<m808Ddg>/Sema3a<m808Ddg> PMID:20410128; Sema3a<m808Ddg>/Sema3a<tm1Mcf> PMID:20410128
- Megf8 (multiple EGF-like-domains 8): Megf8<m687Ddg>/Megf8<m687Ddg> PMID:20410128; Megf8<Gt(G037A09)Wrst>/Megf8<m687Ddg> PMID:24052814; Megf8<tm1.1Ddg>/Megf8<tm1.1Ddg> PMID:24052814
- Erbb3 (erb-b2 receptor tyrosine kinase 3): Erbb3<m3329Ddg>/Erbb3<m3329Ddg>
